# lymphoblastoid cell line

Organism: Homo sapiens
Source: Harmonizome dataset ProteomicsDB Cell Type and Tissue Protein Expression Profiles
Set type: cell type or tissue
Association: protein-cell type or tissue associations by differential expression of protein across tissues and cell types
Measurement: protein expression by mass spectrometry

Human cell line from tissue infected with Epstein-Barr virus, resembling a lymphoblast. (BRENDA Tissue and Enzyme Source Ontology, BTO_0000773)

High expression (1030):
EIF2AK2, LCLAT1, COMMD4, CCDC25, RNF31, PSME3IP1, VPS13A, DHX38, FAM114A2, GET4, DCAF1, NT5C3A, SRA1, NT5DC1, ABCF3, NFKB1, NPLOC4, LAP3, SUGP1, BLMH, NOP9, NDUFA2, SKIC3, OGA, TRAPPC4,
CHMP4A, GBF1, NEMF, SARNP, RAB9A, TSFM, ARHGEF7, FAF1, RABGGTA, KTN1, SRP72, RTRAF, CHMP1A, MAN2B1, UBA6, CDC50A, ARMC1, VPS33B, VRK1, NBAS, NCBP2, EIF3H, ARFGAP3, RAB3GAP2, THYN1,
SAE1, GLMN, SRP68, ATP13A1, STAT1, GTF3C3, WDR48, CRELD2, MTA2, SYNE2, TRIP4, CUL2, RNF213, ZC3H15, EHD4, PRKCD, TPP2, STK26, EIF2D, STAT3, NUP93, SEC23B, RWDD1, DNAJC8, WNK1,
PDCL3, IDH3A, WDR11, ARMC10, NCOA5, UBLCP1, ADRM1, DIS3L2, BCKDHB, GALNT2, GGA1, RPA1, OXSR1, GBE1, CDC27, LUC7L3, NBN, HUWE1, TMEM126A, PHPT1, SART3, NUP58, WDR33, ACADM, EIF3A,
CCDC124, MED24, PPP1R7, PTGES2, GMPPA, USP48, RRP1, ASMTL, DRG2, AUP1, ISG15, SRP54, MAT2A, CARS2, ASCC2, HARS1, MRPL20, UBE3A, CIAPIN1, TRIR, IST1, STAMBP, RAB1A, RAD50, RAB8A,
BZW1, DR1, SNX1, ELOB, USP10, CNPY3, RBM28, NUP153, PPID, HTT, LARP7, PACSIN2, PPP5C, MRPL58, PES1, BABAM2, DNAJB11, HLA-A, PTPN1, PSMD8, ITSN2, CNOT3, ABCB7, RTF2, ATL2,
FTO, PSMC4, ORC4, HNRNPA0, UBR7, THOP1, LSM6, VPS36, DPP3, HSPA14, GTPBP1, RPL37A, PYM1, RECQL, UGGT1, PPIH, DDX24, INTS4, CNOT1, PELO, CDC73, PTPN11, SCFD1, ARFGAP2, CNOT2,
EIF4G2, EXOC2, RPRD1B, CPSF6, RRBP1, CCAR2, SWAP70, OSBPL9, NAPG, KIF2A, AHSA1, NMT1, TGOLN2, MSH2, ACAP2, HS1BP3, PDPR, LYPLA1, HTATSF1, VPS53, HBS1L, RPL35A, EDF1, SUCLG2, DEK,
SRPRA, RFC5, APEH, YKT6, XPNPEP1, SEC24D, MRPS5, PSMD3, GIGYF2, WASF2, CMTR1, EIPR1, NUP210, SNRPB2, NDUFAF2, SRPK2, RBM22, STX5, CUL4B, GNAS, ARAP1, PAPOLA, ADAR, CAB39, PDXP,
ZNF622, POLR2E, INTS7, PPIP5K2, SNF8, DDX46, AGFG1, RAB3GAP1, PRPF31, CHMP5, MTDH, TAOK3, ME2, POLR2B, RFC4, UBXN1, UBL7, SNRPA, SETD3, GPS1, SPCS2, RPIA, POLR2G, SPTLC1, CKAP5,
RPAP3, MTREX, SNX5, CHMP2A, RNF214, DDB1, ARFGAP1, SMC2, SMC1A, SEL1L, AKAP9, UBTF, ATXN10, SEC31A, NUB1, GOLGA3, ATG16L1, DDX27, VPS13C, SH3BP1, NUP133, THOC5, LRBA, MRPL1, VBP1,
MTCH1, DCTN1, NAA15, EARS2, BAG2, MIOS, GRK2, DNAJC19, M6PR, PIK3R4, CFDP1, SH3GLB1, DNAJC7, USP15, DPP9, MRPL46, STRBP, SCAF4, SLTM, AGK, PEX14, PCNP, INTS13, ATXN2L, PSMA1,
ATG3, HGS, PPWD1, TIPRL, PDS5B, SMU1, RPL34, PDCD11, CSTF3, PAFAH1B1, BABAM1, ATG5, TMEM214, MRPS2, CERT1, GRSF1, CDC5L, BCL2L13, STX7, MED15, FAM120A, SCYL2, WARS1, FLII, HARS2,
CWC15, CDK5RAP3, ADSS2, STXBP2, EIF3D, ELMOD2, MRPS28, NSF, NIT2, CHMP2B, IK, LARS2, WDR3, POLD1, PSMA7, PLAA, CPNE1, STK10, ARPC1A, AP1G1, RO60, PCM1, WBP11, DIS3, GTF2E1,
EIF4E2, PITPNB, TBCB, PNO1, SMC3, ARMC6, DERA, PRPF6, CSTF2, CPSF7, MTPAP, MVD, LCMT1, TARS2, UBL4A, NXF1, MRPS15, TFAM, ASCC3, TRIP10, MRPS26, CDC16, BRK1, CD2AP, RPS23,
COPG2, DDX23, NUP54, ATG7, PPP2CA, EIF3L, ELP2, CLASP1, PSMD12, DDI2, MRPS27, ENSA, SNX6, AMPD2, SPTLC2, FKBP15, POP1, SEC23IP, ANAPC1, AP3B1, RRM1, UBL5, ANAPC7, ASH2L, MYO9B,
TBL2, RHOG, RNASEH2A, SDHB, EIF3M, VWA8, GORASP2, CLUH, RBM12, EMC1, CUL1, LRRFIP1, FOXRED1, DIMT1, VPS16, UBAP2L, WASHC3, RETSAT, GNAI3, PRPSAP2, PPP2R5A, CPT2, RNMT, CCAR1, MRPL53,
ROCK1, SRI, ZPR1, PANK4, IPO8, GTF2I, DDX42, TRIP12, PDHX, PPP1R10, NDUFB7, UQCRB, HMBS, UBR1, DYNC1I2, HEATR5B, SNX2, TPR, RSL1D1, USP47, FSCN1, UBFD1, STK24, PNPT1, VPS18,
PSMC2, EMC7, CNOT7, DHX16, ALG1, SYMPK, ILKAP, TARS1, BCAT2, DCTN3, DCTN2, PRRC2C, ATP6V1H, OSGEP, EIF2B2, AFG3L2, MRPL47, KDM3B, YTHDF2, TTC27, U2SURP, MRE11, UBR5, VASP, CDC23,
RFC3, RAB5A, IFT25, MAGT1, FAM3C, METAP1, SNAP23, PIP4K2A, RABEP1, DPF2, SEPTIN7, AACS, NNT, NCAPD2, MACF1, RAB35, COXFA4, MCM4, PICALM, SF1, UCHL5, PMPCB, TARDBP, CASP3, OS9,
EPS15, PRPF40A, TCERG1, STX4, TXLNA, PDP1, NUP214, BTAF1, TFIP11, CTNNBL1, CUL3, DNAJC3, PPIL1, SUGT1, PLRG1, RRS1, STX12, SMYD5, MAP2K4, GOPC, PWP1, AIDA, PTP4A2, IKBKG, PCYT1A,
ARCN1, MCM3, EIF4G3, IGBP1, WASHC4, PMM2, PRCC, PHKB, CAND1, EMC4, COMMD8, CDKN2AIP, ABCE1, USP14, ARIH1, GPKOW, UBXN7, METTL3, ACTR10, DARS1, ELAC2, PTCD3, DCTN4, EFTUD2, ALDH16A1,
MRPL37, LIMS1, UFL1, HM13, FMR1, OXCT1, TRIM32, COX17, NUP43, ABCF1, RP2, PNN, EIF2S1, LYAR, GFM2, PUS1, ZMPSTE24, NUP50, TRMT10C, TIMM44, FAH, STT3B, RABGGTB, TTC1, PSMD1,
STAG2, ATP2C1, SREK1, SAFB2, IPO9, ANKHD1-EIF4EBP3, SEPTIN9, NCDN, MYO18A, RFC2, DNAJC9, PEF1, PSMD9, VPS52, SRRT, NUDC, VPS50, BYSL, ZC3H14, DDX3X, SURF1, COX7A2L, FARSA, NSDHL, SMC4,
NUP62, PQBP1, SAFB, OXR1, REEP5, DRAP1, SMCHD1, RAB5B, ARHGAP17, DDX41, MRRF, MED23, DDX56, PDCD4, NUP37, ZC3H4, BMS1, RPL13, TRAF2, RFC1, CPOX, NAMPT, ARMC8, RIDA, IPO5,
CNBP, CPSF3, CLTA, YTHDC2, POLR1B, GPHN, CUL4A, AKAP8, VPS33A, RNF40, RANBP3, CAPRIN1, ACOT13, WDR82, RRP9, PSME4, PRPF8, SMARCC2, PPP2R2A, SND1, USO1, CAST, EDC3, REPS1, XRN1,
NUP88, DNMT1, LRSAM1, SEC22B, PIGK, RHOT1, CHD1L, MRPL39, EXOSC10, WTAP, STIM1, UFC1, IDE, NCKIPSD, FNTA, LRRC40, CNOT11, RPL28, DCPS, GABPA, TERF2, TMX2, CRLF3, LONP1, ENOPH1,
INTS3, FXR1, DNAJC11, NAA25, PPP6R3, EIF2B4, HCFC1, PHF5A, ADAM10, MAT2B, SSU72, SCP2, CLPTM1, PAF1, ACIN1, HDLBP, VAV2, CORO1C, WBP2, YME1L1, NOL11, LARP1, PACS1, FARSB, THOC3,
RRAS2, ARPC5L, MRPL50, TMEM245, ZZEF1, DNAJB6, ZC3H18, ADSL, MVB12A, GOLGA2, OSBPL8, GATAD2B, USP7, DDX19A, AP1M1, HMGN1, DCUN1D5, NDUFS1, DDX6, HNRNPUL1, MRPL21, DDX18, PSIP1, NLE1, UQCR10,
NDUFA12, NUP98, NELFA, GMPR2, SUCLA2, MKI67, FEN1, RUFY1, NAT10, TSR1, EIF2A, ZRANB2, EP400, LARS1, ARPP19, CRYZ, RRP15, SMARCA5, CWF19L1, CIRBP, TOP1, PPM1G, EIF2B1, PSMA3, EIF2B5,
ARHGEF1, CFAP20, TPMT, SMPD4, MESD, PAM16, NUP85, HEATR3, ATG4B, NASP, TMED4, ARFGEF1, NDUFAF4, NUP107, DNAJC10, EIF4H, USP9X, IDH3B, PSMG1, ARGLU1, PPP1R8, EXOSC9, TRMT1, HPF1, MRPS16,
RTCA, NDUFA6, HIBCH, PLXNB2, MAP4, PPP4R2, NDUFB5, EPRS1, QRICH1, EIF3G, ARHGAP18, SF3B4, HECTD1, PPA2, AP2M1, GEMIN4, HDGFL2, DDX54, ANXA7, SF3A2, DHODH, NOC2L, RPA2, NOLC1, BUD31,
PSMA6, MCM5, TAF6, NUDCD2, UPF2, GMPPB, OGFR, PIGT, SERBP1, METTL1, H1-4, DCAF8, EXOSC6, SEC24A, MOGS, AP2A1, VKORC1L1, VAPA, VIPAS39, AIP, PSMC3, RMDN1, COPS4, HEATR1, RNF20,
YARS1, NAGK, FHOD1, ATP5PB, PREB, NUDCD3, RBM25, NCK1, CTPS1, PPM1A, IPO11, CORO7, CDIPT, ATP6V1G1, PTGES3L-AARSD1, WDFY1, SEH1L, RAB21, PPME1, HSDL2, GRWD1, AASDHPPT, SF3B2, SNRNP200, POLR2C,
CHCHD3, PI4KA, MRPL19, MAIP1, WDR18, RBM42, MIA2, RBM27, MCM7, SLC25A12, UBE2V2, PML, STAM, TXNL1, OGT, CHMP4B, RALY, PKN1, RPLP0, ATP1B3, GTF2F2, NDUFA10, SUPV3L1, SNX17, MSH6,
SKIC2, WDR26, RANGAP1, CHMP6, OTUD6B, LBR, NARS2, TOP2B, RETREG3, LSG1, RAB18, DIAPH1, UBA3, BOP1, PITRM1, TELO2, MOB4, USP19, UBA2, MRPS9, PFKL, SNRPF, EXOSC8, SSR3, PPFIA1,
UTRN, CHD4, ARF5, ADA, NUP160, SMARCB1, TRIM25, SART1, SMS, STRAP, LARP4B, SF3B6, DTD1, PYCR2, P4HA1, VPS4A, ATP6V1C1, CISD2, UQCRQ, FKBP8, CRNKL1, ZFR, FKBP5, SNRNP70, AFG2A,
GCDH, MTHFD1L, RRM2B, RABGAP1, UBA5, TNPO1, ADPGK, BAX, EEA1, ZC3HC1, AARSD1, SON, BPNT1, CNOT9, ACAA2, GEMIN5, HAT1, CLPTM1L, EBNA1BP2, HNRNPDL, GTF3C5, UBR4, PSMB7, LSM1, MRPL13,
TCF25, CHLSN, NUDCD1, RAP1GDS1, OCIAD1, API5, RAP1A, USP39, CYFIP1, NSFL1C, TMEM70, PSMG2, ZC3HAV1, ACADSB, PIN4, GOLGB1, PDLIM1, RAE1, ATAD1, EEFSEC, CDV3, GATAD2A, GSS, MYCBP, PRKACA,
MRPS35, ERO1A, MRPL22, RBM17, ALDOC, YTHDF3, STRN4, EZR, SNX27, CARS1, LETM1, KYAT3, MYBBP1A, PUF60, RBM26, MARS1, XRN2, ARPC5, SLC25A22, NDUFB1, TIAL1, LRRC47, AGL, SNRPA1, DNM1L,
RPL13A, CC2D1A, EIF1AD, ATP5PD, GFM1, COX4I1, NAPA, LMNB2, ALG5, PSMD10, RPS13, GTF3C1, RANBP2, EEF1E1, AIMP1, PCYT2, NUCLEOLIN, RTF1, TSC22D4, LRWD1, COG5, BAG5, EIF3I, SAR1A, GCC2,
SLC27A4, HK1, PRPF3, NUCB1, SNRPD2

Low expression (5):
STX16, ANXA1, ABRACL, TUBB8, ASPH
